GO term: aspartate-tRNA ligase activity
Species: Arabidopsis thaliana
Database: Gene Ontology annotations
Description: Catalysis of the reaction: ATP + L-aspartate + tRNA(Asp) = AMP + diphosphate + L-aspartyl-tRNA(Asp).
Identifier: GO:0004815
Synonyms: aspartyl-tRNA synthetase activity
Parent terms: is a aminoacyl-tRNA ligase activity
Aspect: molecular function
Evidence codes: IBA biological aspect of ancestor; IDA direct assay; IEA electronic annotation

Genes annotated directly (3):
- AT4G26870 (Class II aminoacyl-tRNA and biotin synthetases superfamily protein): enables, IEA; IBA
- AT4G33760 (tRNA synthetase class II (D, K and N) family protein): enables, IEA; IBA
- AT4G31180 (Class II aminoacyl-tRNA and biotin synthetases superfamily protein): enables, IDA PMID:24776930; IEA; IBA
